Organism: Saccharomyces cerevisiae S288C
Source: Saccharomyces Genome Database phenotype annotations (part 2 of 3)

Genes whose perturbation gives this phenotype, continued:
- NUP133: null, homozygous diploid, competitive growth PMID:23103169
- MDH2: null, homozygous diploid, competitive growth PMID:23103169
- YDR271C: null, homozygous diploid, competitive growth PMID:23103169
- HFI1: null, homozygous diploid, competitive growth PMID:23103169
- PAC10: null, homozygous diploid, competitive growth PMID:23103169
- HAP5 (Hap5p): null, homozygous diploid, competitive growth PMID:23103169
- HER2 (glutamyl-tRNA(Gln) amidotransferase subunit HER2): null, homozygous diploid, competitive growth PMID:23103169
- COX15: null, homozygous diploid, competitive growth PMID:23103169
- CEX1: null, homozygous diploid, competitive growth PMID:23103169
- IES6: null, homozygous diploid, competitive growth PMID:23103169
- CBS1: null, homozygous diploid, competitive growth PMID:23103169
- PTH1: null, homozygous diploid, competitive growth PMID:23103169
- LIP5: null, homozygous diploid, competitive growth PMID:23103169
- VPS20: null, homozygous diploid, competitive growth PMID:23103169
- IRC16: null, homozygous diploid, competitive growth PMID:23103169
- NKP2: null, homozygous diploid, competitive growth PMID:23103169
- EMI1: null, homozygous diploid, competitive growth PMID:23103169
- ARF2: null, homozygous diploid, competitive growth PMID:23103169
- RPL13B: null, homozygous diploid, competitive growth PMID:23103169
- RDS2: null, homozygous diploid, competitive growth PMID:23103169
- LOC1: null, homozygous diploid, competitive growth PMID:23103169
- MNE1: null, homozygous diploid, competitive growth PMID:23103169
- ISC1: null, homozygous diploid, competitive growth PMID:23103169
- CIT1: null, homozygous diploid, competitive growth PMID:23103169
- YML009C-A: null, homozygous diploid, competitive growth PMID:23103169
- IRC25: null, homozygous diploid, competitive growth PMID:23103169
- RLF2: null, homozygous diploid, competitive growth PMID:23103169
- VPS9: null, homozygous diploid, competitive growth PMID:23103169
- GLO3: null, homozygous diploid, competitive growth PMID:23103169
- CWC15 (U2-type spliceosomal complex subunit CWC15): null, homozygous diploid, competitive growth PMID:23103169
- MRPS12: null, homozygous diploid, competitive growth PMID:23103169
- HIR2: null, homozygous diploid, competitive growth PMID:23103169
- QCR10: null, homozygous diploid, competitive growth PMID:23103169
- ATP25 (Atp25p): null, homozygous diploid, competitive growth PMID:23103169
- COX19 (Cox19p): null, homozygous diploid, competitive growth PMID:23103169
- RRG8 (Rrg8p): null, homozygous diploid, competitive growth PMID:23103169
- REH1: null, homozygous diploid, competitive growth PMID:23103169
- VPS29: null, homozygous diploid, competitive growth PMID:23103169
- QCR2: null, homozygous diploid, competitive growth PMID:23103169
- MRPL9: null, homozygous diploid, competitive growth PMID:23103169
- TDA5: null, homozygous diploid, competitive growth PMID:23103169
- MAF1: null, homozygous diploid, competitive growth PMID:23103169
- RPL20B: null, homozygous diploid, competitive growth PMID:23103169
- ISW2: null, homozygous diploid, competitive growth PMID:23103169
- SIN4: null, homozygous diploid, competitive growth PMID:23103169
- RGL1: null, homozygous diploid, competitive growth PMID:23103169
- DEP1: null, homozygous diploid, competitive growth PMID:23103169
- DYN1: null, homozygous diploid, competitive growth PMID:23103169
- DOC1: null, homozygous diploid, competitive growth PMID:23103169
- PEP7: null, homozygous diploid, competitive growth PMID:23103169
- YIP3: null, homozygous diploid, competitive growth PMID:23103169
- VPS28: null, homozygous diploid, competitive growth PMID:23103169
- PHO84: null, homozygous diploid, competitive growth PMID:23103169
- VPS21: null, homozygous diploid, competitive growth PMID:23103169
- MBA1: null, homozygous diploid, competitive growth PMID:23103169
- RPE1 (ribulose-phosphate 3-epimerase RPE1): null, homozygous diploid, competitive growth PMID:23103169
- COR1: null, homozygous diploid, competitive growth PMID:23103169
- ATG21: null, homozygous diploid, competitive growth PMID:23103169
- TRS85: null, homozygous diploid, competitive growth PMID:23103169
- TUB3: null, homozygous diploid, competitive growth PMID:23103169
- SGS1: null, homozygous diploid, competitive growth PMID:23103169
- RPL34B: null, homozygous diploid, competitive growth PMID:23103169
- PMR1: null, homozygous diploid, competitive growth PMID:23103169
- EIS1: null, homozygous diploid, competitive growth PMID:23103169
- RPP2A: null, homozygous diploid, competitive growth PMID:23103169
- YTA12: null, homozygous diploid, competitive growth PMID:23103169
- MGM1: null, homozygous diploid, competitive growth PMID:23103169
- ISF1: null, homozygous diploid, competitive growth PMID:23103169
- MAP1: null, homozygous diploid, competitive growth PMID:23103169
- EMI2: null, homozygous diploid, competitive growth PMID:23103169
- PRS3: null, homozygous diploid, competitive growth PMID:23103169
- ERV14: null, homozygous diploid, competitive growth PMID:23103169
- PSY2: null, homozygous diploid, competitive growth PMID:23103169
- MRP51: null, homozygous diploid, competitive growth PMID:23103169
- SLM5: null, homozygous diploid, competitive growth PMID:23103169
- CTF18: null, homozygous diploid, competitive growth PMID:23103169
- YIL014C-A: null, homozygous diploid, competitive growth PMID:23103169
- SGF29: null, homozygous diploid, competitive growth PMID:23103169
- RPO41: null, homozygous diploid, competitive growth PMID:23103169
- ELP4: null, homozygous diploid, competitive growth PMID:23103169
- RAV2: null, homozygous diploid, competitive growth PMID:23103169
- DOM34: null, homozygous diploid, competitive growth PMID:23103169
- BUD23: null, homozygous diploid, competitive growth PMID:23103169
- CYC1: null, homozygous diploid, competitive growth PMID:23103169
- VPS61: null, homozygous diploid, competitive growth PMID:23103169
- COG7: null, homozygous diploid, competitive growth PMID:23103169
- REF2: null, homozygous diploid, competitive growth PMID:23103169
- EUG1: null, homozygous diploid, competitive growth PMID:23103169
- MAC1: null, homozygous diploid, competitive growth PMID:23103169
- BRE1: null, homozygous diploid, competitive growth PMID:23103169
- AKR1: null, homozygous diploid, competitive growth PMID:23103169
- FMP25: null, homozygous diploid, competitive growth PMID:23103169
- CCR4: null, homozygous diploid, competitive growth PMID:23103169
- DMO1: null, homozygous diploid, competitive growth PMID:23103169
- OLA1: null, homozygous diploid, competitive growth PMID:23103169
- MRPL1: null, homozygous diploid, competitive growth PMID:23103169
- ACL4: null, homozygous diploid, competitive growth PMID:23103169
- ABF2: null, homozygous diploid, competitive growth PMID:23103169
- ISW1: null, homozygous diploid, competitive growth PMID:23103169
- IRC4: null, homozygous diploid, competitive growth PMID:23103169
- TCD1: null, homozygous diploid, competitive growth PMID:23103169
- SSD1: null, homozygous diploid, competitive growth PMID:23103169
- MFM1: null, homozygous diploid, competitive growth PMID:23103169
- DUN1: null, homozygous diploid, competitive growth PMID:23103169
- LDB7: null, homozygous diploid, competitive growth PMID:23103169
- ISA2: null, homozygous diploid, competitive growth PMID:23103169
- SKI7 (Ski7p): null, homozygous diploid, competitive growth PMID:23103169
- MTG2: null, homozygous diploid, competitive growth PMID:23103169
- KRE28: null, homozygous diploid, competitive growth PMID:23103169
- IRC13: null, homozygous diploid, competitive growth PMID:23103169
- ACS1: null, homozygous diploid, competitive growth PMID:23103169
- RTC6: null, homozygous diploid, competitive growth PMID:23103169
- RSC2: null, homozygous diploid, competitive growth PMID:23103169
- OMS1: null, homozygous diploid, competitive growth PMID:23103169
- NIP100: null, homozygous diploid, competitive growth PMID:23103169
- GEP7: null, homozygous diploid, competitive growth PMID:23103169
- CUB1: null, homozygous diploid, competitive growth PMID:23103169
- MSC3: null, homozygous diploid, competitive growth PMID:23103169
- PSP2: null, homozygous diploid, competitive growth PMID:23103169
- YNL179C: null, homozygous diploid, competitive growth PMID:23103169
- YJL120W: null, homozygous diploid, competitive growth PMID:23103169
- HPR1: null, homozygous diploid, competitive growth PMID:23103169
- SNF4: null, homozygous diploid, competitive growth PMID:23103169
- QCR8: null, homozygous diploid, competitive growth PMID:23103169
- CBP4 (Cbp4p): null, homozygous diploid, competitive growth PMID:23103169
- VPS65: null, homozygous diploid, competitive growth PMID:23103169
- RPL24A: null, homozygous diploid, competitive growth PMID:23103169
- BSD2: null, homozygous diploid, competitive growth PMID:23103169
- SYT1: null, homozygous diploid, competitive growth PMID:23103169
- CYC3: null, homozygous diploid, competitive growth PMID:23103169
- MSC6: null, homozygous diploid, competitive growth PMID:23103169
- NHX1: null, homozygous diploid, competitive growth PMID:23103169
- TDA3: null, homozygous diploid, competitive growth PMID:23103169
- URA7 (CTP synthase URA7): null, homozygous diploid, competitive growth PMID:23103169
- RPL12A: null, homozygous diploid, competitive growth PMID:23103169
- FMC1: null, homozygous diploid, competitive growth PMID:23103169
- CCM1: null, homozygous diploid, competitive growth PMID:23103169
- SPC72: null, homozygous diploid, competitive growth PMID:23103169
- SLG1: null, homozygous diploid, competitive growth PMID:23103169
- SDH5 (succinate dehydrogenase assembly factor SDH5): null, homozygous diploid, competitive growth PMID:23103169
- YJL175W: null, homozygous diploid, competitive growth PMID:23103169
- VMA16: null, homozygous diploid, competitive growth PMID:23103169
- PLC1: null, homozygous diploid, competitive growth PMID:23103169
- GID11: null, homozygous diploid, competitive growth PMID:23103169
- YDR455C: null, homozygous diploid, competitive growth PMID:23103169
- SHE9: null, homozygous diploid, competitive growth PMID:23103169
- RPL8A: null, homozygous diploid, competitive growth PMID:23103169
- PDA1: null, homozygous diploid, competitive growth PMID:23103169
- ERG5: null, homozygous diploid, competitive growth PMID:23103169
- FAB1: null, homozygous diploid, competitive growth PMID:23103169
- RPN10: null, homozygous diploid, competitive growth PMID:23103169
- VPS41: null, homozygous diploid, competitive growth PMID:23103169
- CHZ1: null, homozygous diploid, competitive growth PMID:23103169
- RIM9: null, homozygous diploid, competitive growth PMID:23103169
- GRR1: null, homozygous diploid, competitive growth PMID:23103169
- MSS1: null, homozygous diploid, competitive growth PMID:23103169
- SHY1: null, homozygous diploid, competitive growth PMID:23103169
- ACO1: null, homozygous diploid, competitive growth PMID:23103169
- HSV2: null, homozygous diploid, competitive growth PMID:23103169
- MRPS28: null, homozygous diploid, competitive growth PMID:23103169
- HTL1: null, homozygous diploid, competitive growth PMID:23103169
- GPT2: null, homozygous diploid, competitive growth PMID:23103169
- BUL1: null, homozygous diploid, competitive growth PMID:23103169
- MRM1: null, homozygous diploid, competitive growth PMID:23103169
- RMR1: null, homozygous diploid, competitive growth PMID:23103169
- YIL060W: null, homozygous diploid, competitive growth PMID:23103169
- KGD2: null, homozygous diploid, competitive growth PMID:23103169
- YML119W: null, homozygous diploid, competitive growth PMID:23103169
- BUD19: null, homozygous diploid, competitive growth PMID:23103169
- COQ10: null, homozygous diploid, competitive growth PMID:23103169
- RRP8: null, homozygous diploid, competitive growth PMID:23103169
- KGD1 (alpha-ketoglutarate dehydrogenase KGD1): null, homozygous diploid, competitive growth PMID:23103169
- TMA19: null, homozygous diploid, competitive growth PMID:23103169
- NGG1: null, homozygous diploid, competitive growth PMID:23103169
- KRE6: null, homozygous diploid, competitive growth PMID:23103169
- RRG1: null, homozygous diploid, competitive growth PMID:23103169
- HCR1: null, homozygous diploid, competitive growth PMID:23103169
- PCK1: null, homozygous diploid, competitive growth PMID:23103169
- PPQ1: null, homozygous diploid, competitive growth PMID:23103169
- MRPL11: null, homozygous diploid, competitive growth PMID:23103169
- RPL11B: null, homozygous diploid, competitive growth PMID:23103169
- CTK3: null, homozygous diploid, competitive growth PMID:23103169
- SSA1: null, homozygous diploid, competitive growth PMID:23103169
- FET3 (ferroxidase FET3): null, homozygous diploid, competitive growth PMID:23103169
- RTF1: null, homozygous diploid, competitive growth PMID:23103169
- TCM62 (Tcm62p): null, homozygous diploid, competitive growth PMID:23103169
- POP2 (CCR4-NOT core DEDD family RNase subunit POP2): null, homozygous diploid, competitive growth PMID:23103169
- YDR417C: null, homozygous diploid, competitive growth PMID:23103169
- PFK1: null, homozygous diploid, competitive growth PMID:23103169
- RAD6: null, homozygous diploid, competitive growth PMID:23103169
- MSM1: null, homozygous diploid, competitive growth PMID:23103169
- PER1: null, homozygous diploid, competitive growth PMID:23103169
- BUD25 (Bud25p): null, homozygous diploid, competitive growth PMID:23103169
- BPH1: null, homozygous diploid, competitive growth PMID:23103169
- PHO4: null, homozygous diploid, competitive growth PMID:23103169
- YGL132W: null, homozygous diploid, competitive growth PMID:23103169
- SSN2: null, homozygous diploid, competitive growth PMID:23103169
- SRS2: null, homozygous diploid, competitive growth PMID:23103169
- RIC1: null, homozygous diploid, competitive growth PMID:23103169
- HOF1: null, homozygous diploid, competitive growth PMID:23103169
- SRB8: null, homozygous diploid, competitive growth PMID:23103169
- YBR225W: null, homozygous diploid, competitive growth PMID:23103169
- VMA8: null, homozygous diploid, competitive growth PMID:23103169
- IFM1: null, homozygous diploid, competitive growth PMID:23103169
- ARC1: null, homozygous diploid, competitive growth PMID:23103169
- HIT1: null, homozygous diploid, competitive growth PMID:23103169
- DST1: null, homozygous diploid, competitive growth PMID:23103169
- VAM7: null, homozygous diploid, competitive growth PMID:23103169
- IRC3 (double-stranded DNA-dependent ATPase): null, homozygous diploid, competitive growth PMID:23103169
- POC4: null, homozygous diploid, competitive growth PMID:23103169
- FZO1: null, homozygous diploid, competitive growth PMID:23103169
- PUT2: null, homozygous diploid, competitive growth PMID:23103169
- PET100: null, homozygous diploid, competitive growth PMID:23103169
- YOR379C: null, homozygous diploid, competitive growth PMID:23103169
- RPL39: null, homozygous diploid, competitive growth PMID:23103169
- MSS2: null, homozygous diploid, competitive growth PMID:23103169
- VAC8: null, homozygous diploid, competitive growth PMID:23103169
- PHO2: null, homozygous diploid, competitive growth PMID:23103169
- XRS2: null, homozygous diploid, competitive growth PMID:23103169
- IMP1: null, homozygous diploid, competitive growth PMID:23103169
- YPL080C: null, homozygous diploid, competitive growth PMID:23103169
- MAG2: null, homozygous diploid, competitive growth PMID:23103169
- MSS18: null, homozygous diploid, competitive growth PMID:23103169
- ATP23: null, homozygous diploid, competitive growth PMID:23103169
- VPS8: null, homozygous diploid, competitive growth PMID:23103169
- LTE1: null, homozygous diploid, competitive growth PMID:23103169
- CTR1: null, homozygous diploid, competitive growth PMID:23103169
- FYV8: null, homozygous diploid, competitive growth PMID:23103169
- SAC6 (fimbrin): null, homozygous diploid, competitive growth PMID:23103169
- HDA2: null, homozygous diploid, competitive growth PMID:23103169
- LRP1: null, homozygous diploid, competitive growth PMID:23103169
- ELP6: null, homozygous diploid, competitive growth PMID:23103169
- OXA1: null, homozygous diploid, competitive growth PMID:23103169
- GAL83: null, homozygous diploid, competitive growth PMID:23103169
- RMD1: null, homozygous diploid, competitive growth PMID:23103169
- ANP1: null, homozygous diploid, competitive growth PMID:23103169
- TPO5: null, homozygous diploid, competitive growth PMID:23103169
- PPE1: null, homozygous diploid, competitive growth PMID:23103169
- BRO1: null, homozygous diploid, competitive growth PMID:23103169
- RIM21: null, homozygous diploid, competitive growth PMID:23103169
- COQ5: null, homozygous diploid, competitive growth PMID:23103169
- YLL020C: null, homozygous diploid, competitive growth PMID:23103169
- BEM1: null, homozygous diploid, competitive growth PMID:23103169
- YPS7: null, homozygous diploid, competitive growth PMID:23103169
- PPH3: null, homozygous diploid, competitive growth PMID:23103169
- YML009W-B: null, homozygous diploid, competitive growth PMID:23103169
- EMP46: null, homozygous diploid, competitive growth PMID:23103169
- RIM13: null, homozygous diploid, competitive growth PMID:23103169
- CAT5: null, homozygous diploid, competitive growth PMID:23103169
- COX17: null, homozygous diploid, competitive growth PMID:23103169
- COX12 (cytochrome c oxidase subunit VIb): null, homozygous diploid, competitive growth PMID:23103169
- YOR200W: null, homozygous diploid, competitive growth PMID:23103169
- SWI5: null, homozygous diploid, competitive growth PMID:23103169
- VMA13: null, homozygous diploid, competitive growth PMID:23103169
- BUD32 (serine/threonine protein kinase BUD32): null, homozygous diploid, competitive growth PMID:23103169
- MRPS5: null, homozygous diploid, competitive growth PMID:23103169
- KRE1: null, homozygous diploid, competitive growth PMID:23103169
- YDJ1: null, homozygous diploid, competitive growth PMID:23103169
- RPL23B: null, homozygous diploid, competitive growth PMID:23103169
- NUP188: null, homozygous diploid, competitive growth PMID:23103169
- SNX41: null, homozygous diploid, competitive growth PMID:23103169
- YPR197C: null, homozygous diploid, competitive growth PMID:23103169
- AEP3: null, homozygous diploid, competitive growth PMID:23103169
- SAC1: null, homozygous diploid, competitive growth PMID:23103169
- COX9: null, homozygous diploid, competitive growth PMID:23103169
- PEX15: null, homozygous diploid, competitive growth PMID:23103169
- ICL1: null, homozygous diploid, competitive growth PMID:23103169
- RRP6: null, homozygous diploid, competitive growth PMID:23103169
- UBR2: null, homozygous diploid, competitive growth PMID:23103169
- RTC1: null, homozygous diploid, competitive growth PMID:23103169
- AIM14: null, homozygous diploid, competitive growth PMID:23103169
- AIM29 (Aim29p): null, homozygous diploid, competitive growth PMID:23103169
- RAD52: null, homozygous diploid, competitive growth PMID:23103169
- MRPL31: null, homozygous diploid, competitive growth PMID:23103169
- MIC60: null, homozygous diploid, competitive growth PMID:23103169
- GEP4: null, homozygous diploid, competitive growth PMID:23103169
- ROX3: null, homozygous diploid, competitive growth PMID:23103169
- VRP1: null, homozygous diploid, competitive growth PMID:23103169
- REX2: null, homozygous diploid, competitive growth PMID:23103169
- SPT8: null, homozygous diploid, competitive growth PMID:23103169
- TUS1: null, homozygous diploid, competitive growth PMID:23103169
- HIS4: null, homozygous diploid, competitive growth PMID:23103169
- KTI12: null, homozygous diploid, competitive growth PMID:23103169
- NCS2: null, homozygous diploid, competitive growth PMID:23103169
- CAR2 (ornithine-oxo-acid transaminase): null, homozygous diploid, competitive growth PMID:23103169
- HTD2: null, homozygous diploid, competitive growth PMID:23103169
- SYG1: null, homozygous diploid, competitive growth PMID:23103169
- SLA1: null, homozygous diploid, competitive growth PMID:23103169
- HUR1: null, homozygous diploid, competitive growth PMID:23103169
- MOD5 (tRNA dimethylallyltransferase): null, homozygous diploid, competitive growth PMID:23103169
- PTK2: null, homozygous diploid, competitive growth PMID:23103169
- BUD30: null, homozygous diploid, competitive growth PMID:23103169
- TIF4631: null, homozygous diploid, competitive growth PMID:23103169
- NUP170: null, homozygous diploid, competitive growth PMID:23103169
- KEX1: null, homozygous diploid, competitive growth PMID:23103169
- COQ2: null, homozygous diploid, competitive growth PMID:23103169
- CBP3: null, homozygous diploid, competitive growth PMID:23103169
- FYV5: null, homozygous diploid, competitive growth PMID:23103169
- HTA1: null, homozygous diploid, competitive growth PMID:23103169
- RCF1: null, homozygous diploid, competitive growth PMID:23103169
- AEP2: null, homozygous diploid, competitive growth PMID:23103169
- YKL136W: null, homozygous diploid, competitive growth PMID:23103169
- RMD8: null, homozygous diploid, competitive growth PMID:23103169
- COQ3: null, homozygous diploid, competitive growth PMID:23103169
- PTP3 (tyrosine protein phosphatase PTP3): null, homozygous diploid, competitive growth PMID:23103169
- MIP1: null, homozygous diploid, competitive growth PMID:23103169
- HIR1: null, homozygous diploid, competitive growth PMID:23103169
- TGL3: null, homozygous diploid, competitive growth PMID:23103169
- YDR433W: null, homozygous diploid, competitive growth PMID:23103169
- VPS74: null, homozygous diploid, competitive growth PMID:23103169
- PCP1: null, homozygous diploid, competitive growth PMID:23103169
- PET309: null, homozygous diploid, competitive growth PMID:23103169
- RIM1 (Rim1p): null, homozygous diploid, competitive growth PMID:23103169
- PIL1 (lipid-binding protein PIL1): null, homozygous diploid, competitive growth PMID:23103169
- VMA3: null, homozygous diploid, competitive growth PMID:23103169
- ARF1: null, homozygous diploid, competitive growth PMID:23103169
- BUD26: null, homozygous diploid, competitive growth PMID:23103169
- IWR1 (Iwr1p): null, homozygous diploid, competitive growth PMID:23103169
- CIN4: null, homozygous diploid, competitive growth PMID:23103169
- RPL13A: null, homozygous diploid, competitive growth PMID:23103169
- SPT20: null, homozygous diploid, competitive growth PMID:23103169
- RIM11: null, homozygous diploid, competitive growth PMID:23103169
- YNL184C (uncharacterized protein): null, homozygous diploid, competitive growth PMID:23103169
- AHK1: null, homozygous diploid, competitive growth PMID:23103169
- YGR064W: null, homozygous diploid, competitive growth PMID:23103169
- VPS62 (Vps62p): null, homozygous diploid, competitive growth PMID:23103169
- NAT2: null, homozygous diploid, competitive growth PMID:23103169
- CYC2: null, homozygous diploid, competitive growth PMID:23103169
- CBS2: null, homozygous diploid, competitive growth PMID:23103169
- ATP15: null, homozygous diploid, competitive growth PMID:23103169
- YHP1: null, homozygous diploid, competitive growth PMID:23103169
- PCL6: null, homozygous diploid, competitive growth PMID:23103169
- YAL004W: null, homozygous diploid, competitive growth PMID:23103169
- COX6: null, homozygous diploid, competitive growth PMID:23103169
- YUR1: null, homozygous diploid, competitive growth PMID:23103169
- SEC66: null, homozygous diploid, competitive growth PMID:23103169
- BUD28: null, homozygous diploid, competitive growth PMID:23103169
- YGL199C: null, homozygous diploid, competitive growth PMID:23103169
- YML108W: null, homozygous diploid, competitive growth PMID:23103169
- RMD9: null, homozygous diploid, competitive growth PMID:23103169
- GET1: null, homozygous diploid, competitive growth PMID:23103169
- BUD6: null, homozygous diploid, competitive growth PMID:23103169
- SLM6: null, homozygous diploid, competitive growth PMID:23103169
- MDJ1: null, homozygous diploid, competitive growth PMID:23103169
- VMA21 (Vma21p): null, homozygous diploid, competitive growth PMID:23103169
- MRPL7: null, homozygous diploid, competitive growth PMID:23103169
- MRPS35 (mitochondrial 37S ribosomal protein mS45 MRPS35): null, homozygous diploid, competitive growth PMID:23103169
- CNM67: null, homozygous diploid, competitive growth PMID:23103169
- COX5A (cytochrome c oxidase subunit Va): null, homozygous diploid, competitive growth PMID:23103169
- HIR3 (Hir3p): null, homozygous diploid, competitive growth PMID:23103169
- YME1: null, homozygous diploid, competitive growth PMID:23103169
- YDR290W: null, homozygous diploid, competitive growth PMID:23103169
- MRPL15: null, homozygous diploid, competitive growth PMID:23103169
- RSM18: null, homozygous diploid, competitive growth PMID:23103169
- ELP2: null, homozygous diploid, competitive growth PMID:23103169
- RCY1: null, homozygous diploid, competitive growth PMID:23103169
- RPP1A: null, homozygous diploid, competitive growth PMID:23103169
- SDH4: null, homozygous diploid, competitive growth PMID:23103169
- SSN3: null, homozygous diploid, competitive growth PMID:23103169
- CHL1: null, homozygous diploid, competitive growth PMID:23103169
- DRS2: null, homozygous diploid, competitive growth PMID:23103169
- PAR32: null, homozygous diploid, competitive growth PMID:23103169
- GUP1: null, homozygous diploid, competitive growth PMID:23103169
- BUD20: null, homozygous diploid, competitive growth PMID:23103169
- MEF1: null, homozygous diploid, competitive growth PMID:23103169
- GGA2: null, homozygous diploid, competitive growth PMID:23103169
- MKS1: null, homozygous diploid, competitive growth PMID:23103169
- MRM2: null, homozygous diploid, competitive growth PMID:23103169
- COG6: null, homozygous diploid, competitive growth PMID:23103169
- NPL4: null, homozygous diploid, competitive growth PMID:23103169

Phenotype: competitive fitness: decreased (ethanol)
Parent terms: is a competitive fitness: decreased
